Transcription factor: MCM2 (minichromosome maintenance complex component 2)
Species: Homo sapiens
Database: TFLink, small- and large-scale evidence

Targets (81):
- CALCOCO1 (calcium binding and coiled-coil domain 1)
- TRIM41 (tripartite motif containing 41)
- CLPB (ClpB family mitochondrial disaggregase)
- BRD7 (bromodomain containing 7)
- PIPOX (pipecolic acid and sarcosine oxidase)
- PHB1 (prohibitin 1)
- DNHD1 (dynein heavy chain domain 1)
- TCEA2 (transcription elongation factor A2)
- VPS51 (VPS51 subunit of GARP complex)
- BRD3OS (BRD3 opposite strand)
- TSC22D4 (TSC22 domain family member 4)
- STAU1 (staufen double-stranded RNA binding protein 1)
- PPP1R18 (protein phosphatase 1 regulatory subunit 18)
- LRRC37B (leucine rich repeat containing 37B)
- TMEM11 (transmembrane protein 11)
- ACVR1 (activin A receptor type 1)
- PHF23 (PHD finger protein 23)
- USP30 (ubiquitin specific peptidase 30)
- ABCF2 (ATP binding cassette subfamily F member 2)
- TCEANC2 (transcription elongation factor A N-terminal and central domain containing 2)
- ST3GAL2 (ST3 beta-galactoside alpha-2,3-sialyltransferase 2)
- AHDC1 (AT-hook DNA binding motif containing 1)
- FAM222A (family with sequence similarity 222 member A)
- C1orf159 (chromosome 1 open reading frame 159)
- FBXL19 (F-box and leucine rich repeat protein 19)
- C19orf44 (chromosome 19 open reading frame 44)
- TMEM127 (transmembrane protein 127)
- CDCA3 (cell division cycle associated 3)
- HDGF (heparin binding growth factor)
- GSPT1 (G1 to S phase transition 1)
- CIAO1 (cytosolic iron-sulfur assembly component 1)
- ORMDL3 (ORMDL sphingolipid biosynthesis regulator 3)
- NDC1 (NDC1 transmembrane nucleoporin)
- TUBA1C (tubulin alpha 1c)
- AP2S1 (adaptor related protein complex 2 subunit sigma 1)
- GTF2H4 (general transcription factor IIH subunit 4)
- CHMP4B (charged multivesicular body protein 4B)
- PPP1R12B (protein phosphatase 1 regulatory subunit 12B)
- FEM1A (fem-1 homolog A)
- RAB43 (RAB43, member RAS oncogene family)
- PRCC (proline rich mitotic checkpoint control factor)
- TRAPPC9 (trafficking protein particle complex subunit 9)
- SNF8 (SNF8 subunit of ESCRT-II)
- H3-3A (H3.3 histone A)
- DESI2 (desumoylating isopeptidase 2)
- SLC16A3 (solute carrier family 16 member 3)
- DBP (D-box binding PAR bZIP transcription factor)
- KLHL22 (kelch like family member 22)
- TMEM164 (transmembrane protein 164)
- ARHGEF5 (Rho guanine nucleotide exchange factor 5)
- AAMP (angio associated migratory cell protein)
- TMEM91 (transmembrane protein 91)
- BANP (BTG3 associated nuclear protein)
- DDX23 (DEAD-box helicase 23)
- NCLN (nicalin)
- CRTC2 (CREB regulated transcription coactivator 2)
- CYB561D2 (cytochrome b561 family member D2)
- PSMD11 (proteasome 26S subunit, non-ATPase 11)
- UPP2 (uridine phosphorylase 2)
- PANK4 (pantothenate kinase 4 (inactive))
- UCKL1 (uridine-cytidine kinase 1 like 1)
- PHF12 (PHD finger protein 12)
- TMEM59 (transmembrane protein 59)
- UNK (unk zinc finger)
- FAM13A (family with sequence similarity 13 member A)
- DFFA (DNA fragmentation factor subunit alpha)
- GSK3A (glycogen synthase kinase 3 alpha)
- BOD1 (biorientation of chromosomes in cell division 1)
- ZFYVE1 (zinc finger FYVE-type containing 1)
- NPRL2 (NPR2 like, GATOR1 complex subunit)
- APOBEC3G (apolipoprotein B mRNA editing enzyme catalytic subunit 3G)
- TMEM115 (transmembrane protein 115)
- IFRD2 (interferon related developmental regulator 2)
- PEMT (phosphatidylethanolamine N-methyltransferase)
- SAXO5 (stabilizer of axonemal microtubules 5)
- CALR3 (calreticulin 3)
- VARS2 (valyl-tRNA synthetase 2, mitochondrial)
- PNKD (PNKD metallo-beta-lactamase domain containing)
- DSTYK (dual serine/threonine and tyrosine protein kinase)
- TSSC4 (tumor suppressing subtransferable candidate 4)
- RALA (RAS like proto-oncogene A)
